Organism: Homo sapiens
Source: ChIP-Atlas target genes
Method: ChIP-seq peaks within 1 kb of the transcription start site, averaged over public experiments; at most 1,000 genes are listed

Genes ranked by mean peak score (29):
- ZNF562 (zinc finger protein 562)
- YPEL3 (yippee like 3)
- UBE2L3 (ubiquitin conjugating enzyme E2 L3)
- FAAH (fatty acid amide hydrolase)
- NOS3 (nitric oxide synthase 3)
- ACYP2 (acylphosphatase 2)
- AP5B1 (adaptor related protein complex 5 subunit beta 1)
- FEM1C (fem-1 homolog C)
- ZNF561 (zinc finger protein 561)
- PPIG (peptidylprolyl isomerase G)
- REEP3 (receptor accessory protein 3)
- JMJD1C (jumonji domain containing 1C)
- ZNF623 (zinc finger protein 623)
- CEP85 (centrosomal protein 85)
- GNL3L (G protein nucleolar 3 like)
- NUP214 (nucleoporin 214)
- GTF3C5 (general transcription factor IIIC subunit 5)
- LUC7L2 (LUC7 like 2, pre-mRNA splicing factor)
- FMC1-LUC7L2 (FMC1-LUC7L2 readthrough)
- ARL2BP (ARF like GTPase 2 binding protein)
- GLIS2 (GLIS family zinc finger 2)
- TRAPPC9 (trafficking protein particle complex subunit 9)
- TBX1 (T-box transcription factor 1)
- ARHGAP39 (Rho GTPase activating protein 39)
- DHX37 (DEAH-box helicase 37)
- TNFSF9 (TNF superfamily member 9)
- TRMT44 (tRNA methyltransferase 44 homolog)
- ACOX3 (acyl-CoA oxidase 3, pristanoyl)
- ECE1 (endothelin converting enzyme 1)

Factor: ZNF280A (zinc finger protein 280A)
